Organism: Caenorhabditis elegans
Source: Gene Ontology annotations
Aspect: biological process
Evidence codes: IMP mutant phenotype

Genes annotated directly (6):
- hid-1 (Protein HID1): involved in, IMP PMID:25101962
- nlp-14 (Neuropeptide-Like Protein): involved in, IMP PMID:25101962
- nlp-1 (Neuropeptide-like protein 1): involved in, IMP PMID:25101962
- egl-21 (Carboxypeptidase E): involved in, IMP PMID:25101962
- unc-31 (Calcium-dependent secretion activator): involved in, IMP PMID:25101962
- flp-16 (GQTFVRF-amide): involved in, IMP PMID:25101962

GO term: negative regulation of nematode pharyngeal pumping
Any process that stops, prevents or reduces the frequency, rate or extent of nematode pharyngeal pumping.
Identifier: GO:1903745
Synonyms: down regulation of pharyngeal pumping; down-regulation of pharyngeal pumping; downregulation of pharyngeal pumping
Parent terms: is a regulation of nematode pharyngeal pumping; is a negative regulation of eating behavior
Regulates: negatively regulates nematode pharyngeal pumping
